Relations of Homo sapiens BCOR in curated interaction databases, through Pathway Commons

BCOR interacts with ACACB (BioGRID) [PMID 26687479]; ACTL8 (IntAct/BioGRID) [PMID 26496610]; AK2 (BioGRID) [PMID 26687479]; ALG13 (BioGRID) [PMID 29395067]; AMOT (IntAct/BioGRID) [PMID 27505670]; ANGEL2 (BioGRID) [PMID 26687479]; AR (IntAct/BioGRID) [PMID 28611094, 31925334, 33640491, 35785414]; ARID3A (IntAct) [PMID 27505670]; ARID3B (BioGRID) [PMID 33722704]; ARID5B (BioGRID) [PMID 33722704]; ARL14EP (BioGRID) [PMID 35271311]; ARPC3 (BioGRID) [PMID 35271311]; ASF1A (BioGRID) [PMID 34079125]; ATG101 (BioGRID) [PMID 26687479]; B4GALT2 (BioGRID) [PMID 33961781]; B9D2 (IntAct/BioGRID) [PMID 26638075]; BAG2 (BioGRID) [PMID 33961781]; BCL6 (IntAct/BioGRID/HPRD) [PMID 10898795, 15004558, 18280243, 20807888, 23911289, 26496610 and 2 more]; BCORL1 (BioGRID) [PMID 24981860]; BMI1 (IntAct/BioGRID) [PMID 24981860, 27505670]; BRD1 (BioGRID) [PMID 31753913]; BRD4 (BioGRID) [PMID 35987950]; C6orf141 (IntAct/BioGRID) [PMID 28514442, 33961781]; CARD8 (IntAct/BioGRID) [PMID 26186194, 28514442, 33961781]; CBX2 (BioGRID) [PMID 24981860].
BCOR interacts with CBX3 (BioGRID) [PMID 24981860, 34079125]; CBX4 (IntAct/BioGRID) [PMID 24981860, 27505670, 27705803]; CBX5 (BioGRID) [PMID 23658227]; CBX6 (BioGRID) [PMID 24981860, 33961781]; CBX7 (IntAct/BioGRID) [PMID 26186194, 28514442, 33961781]; CBX8 (IntAct/BioGRID) [PMID 24981860, 27505670, 27705803]; CC2D2B (BioGRID) [PMID 26687479]; CCAR2 (IntAct/BioGRID) [PMID 27505670]; CCDC124 (IntAct/BioGRID) [PMID 26496610]; CDC16 (IntAct/BioGRID) [PMID 28514442, 33961781]; CDK2AP1 (BioGRID) [PMID 26687479]; CELA1 (IntAct/BioGRID) [PMID 28514442, 33961781]; CFAP184 (BioGRID) [PMID 33961781]; CHD3 (BioGRID) [PMID 23658227]; CLEC11A (BioGRID) [PMID 26186194]; COIL (BioGRID) [PMID 34079125]; CPNE1 (HPRD) [PMID 12522145]; CPNE2 (HPRD) [PMID 12522145]; CPNE4 (HPRD) [PMID 12522145]; CRK (BioGRID) [PMID 33722704]; CRY1 (IntAct) [PMID 23133559]; CRYAA (BioGRID) [PMID 33961781]; CS (BioGRID) [PMID 26687479]; CSN1S1 (IntAct/BioGRID) [PMID 28514442, 33961781]; CSNK2A1 (BioGRID) [PMID 24981860].
BCOR interacts with CSNK2A2 (BioGRID) [PMID 24981860]; CSNK2B (BioGRID) [PMID 24981860]; CTBP1 (IntAct/BioGRID) [PMID 26186194, 28514442, 33961781, 35016035]; DCAF15 (IntAct/BioGRID) [PMID 26186194, 28514442]; DCAF7 (BioGRID) [PMID 24981860, 33722704]; DDB1 (BioGRID) [PMID 26687479]; DHX8 (BioGRID) [PMID 34079125]; DNAJC11 (IntAct/BioGRID) [PMID 26496610]; DNMT1 (BioGRID) [PMID 23658227]; DNMT3B (BioGRID) [PMID 23658227]; DPY30 (IntAct/BioGRID) [PMID 27505670]; DTX2 (BioGRID) [PMID 35198878]; DYNC1LI1 (BioGRID) [PMID 26687479]; E2F6 (BioGRID) [PMID 24981860]; EED (BioGRID) [PMID 24457600]; EGLN3 (IntAct/BioGRID) [PMID 26972000]; EIF3D (BioGRID) [PMID 26687479]; ELK3 (IntAct/BioGRID) [PMID 35140242]; ELOC (BioGRID) [PMID 26687479]; EMSY (IntAct/BioGRID) [PMID 27505670]; EN1 (IntAct/BioGRID) [PMID 35140242]; ERCC8 (BioGRID) [PMID 26687479]; ERG (IntAct/BioGRID) [PMID 35140242]; ERP44 (IntAct/BioGRID) [PMID 28514442, 33961781]; ESR1 (IntAct/BioGRID) [PMID 26487511, 31527615].
BCOR interacts with EYA2 (IntAct/BioGRID) [PMID 27880917]; EZH2 (IntAct) [PMID 27505670]; FBRS (BioGRID) [PMID 24981860]; FBRSL1 (BioGRID) [PMID 33722704]; FBXO38 (BioGRID) [PMID 30804394]; FBXW11 (BioGRID) [PMID 25515538]; FEV (IntAct/BioGRID) [PMID 35140242]; FHIP1B (IntAct) [PMID 34882091]; FOXC1 (IntAct/BioGRID) [PMID 27505670]; FOXI1 (IntAct/BioGRID) [PMID 35140242]; FOXL1 (IntAct/BioGRID) [PMID 35140242]; FOXQ1 (IntAct/BioGRID) [PMID 35140242]; FRAS1 (IntAct/BioGRID) [PMID 27505670]; FUBP3 (IntAct/BioGRID) [PMID 27505670]; GATA1 (IntAct/BioGRID) [PMID 35140242]; GATA2 (IntAct/BioGRID) [PMID 35140242]; GATA3 (IntAct/BioGRID) [PMID 35140242]; GBA1LP (BioGRID) [PMID 33961781]; GCM1 (IntAct/BioGRID) [PMID 35140242]; GLI1 (IntAct) [PMID 25490446]; GLI3 (IntAct/BioGRID) [PMID 35140242]; GOLGA2 (IntAct/BioGRID) [PMID 29568061, 34079125]; GPATCH4 (IntAct/BioGRID) [PMID 27505670]; GSE1 (BioGRID) [PMID 33722704]; GUSBP5 (BioGRID) [PMID 33961781].
BCOR interacts with H1-0 (BioGRID) [PMID 33722704]; H2AX (BioGRID) [PMID 24981860]; H2AZ1 (BioGRID) [PMID 35271311]; H2BC10 (BioGRID) [PMID 34079125]; H2BC21 (BioGRID) [PMID 35271311]; H2BC4 (BioGRID) [PMID 34079125]; H2BC6 (BioGRID) [PMID 34079125]; H2BC7 (BioGRID) [PMID 34079125]; H2BC8 (BioGRID) [PMID 34079125]; H3-3A (BioGRID) [PMID 36089195]; H3-3B (BioGRID) [PMID 36089195]; H4C1 (BioGRID) [PMID 30804502]; H4C11 (BioGRID) [PMID 30804502]; H4C12 (BioGRID) [PMID 30804502]; H4C13 (BioGRID) [PMID 30804502]; H4C14 (BioGRID) [PMID 30804502]; H4C15 (BioGRID) [PMID 30804502]; H4C16 (BioGRID) [PMID 30804502]; H4C2 (BioGRID) [PMID 30804502]; H4C3 (BioGRID) [PMID 30804502]; H4C4 (BioGRID) [PMID 30804502]; H4C5 (BioGRID) [PMID 30804502]; H4C6 (BioGRID) [PMID 30804502]; H4C8 (BioGRID) [PMID 30804502]; H4C9 (BioGRID) [PMID 30804502].
BCOR interacts with HAO2 (IntAct/BioGRID) [PMID 28514442, 33961781]; HDAC1 (BioGRID/HPRD) [PMID 10898795, 23658227, 34709266]; HDAC3 (BioGRID/HPRD) [PMID 10898795]; HDAC4 (BioGRID/HPRD) [PMID 10898795]; HDAC5 (HPRD) [PMID 10898795]; HDAC6 (BioGRID/HPRD) [PMID 10898795]; HIF1AN (BioGRID) [PMID 26972000]; HMG20A (IntAct/BioGRID) [PMID 26496610]; HMGA1 (BioGRID) [PMID 35271311]; HNF1A (IntAct/BioGRID) [PMID 35140242]; HNF1B (IntAct/BioGRID) [PMID 35140242]; HNF4A (IntAct/BioGRID) [PMID 35140242]; HNRNPF (IntAct/BioGRID) [PMID 27505670]; HSPA12A (BioGRID) [PMID 33961781]; HSPA4 (BioGRID) [PMID 16943429]; HSPD1 (IntAct/BioGRID) [PMID 26496610]; IBTK (BioGRID) [PMID 26687479]; IDH3G (BioGRID) [PMID 26687479]; IL17RA (IntAct/BioGRID) [PMID 28514442]; ING4 (BioGRID) [PMID 26687479]; IPO8 (IntAct/BioGRID) [PMID 26496610]; IRF2BP2 (BioGRID) [PMID 33722704]; IRF4 (IntAct/BioGRID) [PMID 27505670, 35140242]; JMJD1C (BioGRID) [PMID 33722704]; KCNAB2 (IntAct/BioGRID) [PMID 26496610].
BCOR interacts with KDELR2 (BioGRID) [PMID 26687479]; KDM2B (IntAct/BioGRID) [PMID 16943429, 24981860, 25533466, 26496610, 26687479, 27505670 and 2 more]; KLF12 (IntAct/BioGRID) [PMID 35140242]; KLF15 (IntAct/BioGRID) [PMID 35140242]; KLF16 (IntAct/BioGRID) [PMID 35140242]; KLF3 (IntAct/BioGRID) [PMID 35140242]; KLF5 (IntAct/BioGRID) [PMID 35140242]; KLF8 (IntAct/BioGRID) [PMID 35140242]; KPNA2 (BioGRID) [PMID 30396568]; KPNA4 (BioGRID) [PMID 30396568, 35271311]; KPNA6 (BioGRID) [PMID 30396568]; KRT19 (BioGRID) [PMID 33722704]; L3MBTL1 (IntAct/BioGRID) [PMID 28514442, 33961781]; L3MBTL2 (BioGRID) [PMID 24981860]; LETMD1 (BioGRID) [PMID 26687479]; LHX2 (IntAct/BioGRID) [PMID 35140242]; LHX3 (IntAct/BioGRID) [PMID 35140242]; MBD3 (BioGRID) [PMID 23658227]; MGA (BioGRID) [PMID 24981860]; MIF (BioGRID) [PMID 35271311]; MKRN2 (IntAct/BioGRID) [PMID 27505670]; MLLT1 (IntAct/BioGRID) [PMID 20431927, 27505670, 33961781]; MLLT3 (IntAct/DIP/BioGRID/HPRD) [PMID 12776190, 20431927, 20854876, 23260655, 27505670]; MSI1 (IntAct/BioGRID) [PMID 27505670]; MTA2 (BioGRID) [PMID 23658227].
BCOR interacts with MYC (BioGRID) [PMID 30415952]; MYOD1 (IntAct/BioGRID) [PMID 35140242]; NAA10 (IntAct/BioGRID) [PMID 25416956]; NAA40 (BioGRID) [PMID 33916271]; NAA50 (BioGRID) [PMID 26687479]; NACC1 (BioGRID) [PMID 19121354]; NAP1L4 (BioGRID) [PMID 26687479]; NCAPD2 (BioGRID) [PMID 26687479]; NCAPH2 (IntAct/BioGRID) [PMID 28514442, 33961781]; NCOR1 (BioGRID) [PMID 33722704]; NCOR2 (BioGRID) [PMID 23911289, 33722704]; NFIA (IntAct/BioGRID) [PMID 35140242]; NFIB (IntAct/BioGRID) [PMID 35140242]; NFIC (IntAct/BioGRID) [PMID 35140242]; NFIX (IntAct/BioGRID) [PMID 35140242]; NFS1 (IntAct/BioGRID) [PMID 26496610]; NOP56 (IntAct/BioGRID) [PMID 27505670]; NOP58 (IntAct/BioGRID) [PMID 27505670]; NR3C1 (BioGRID) [PMID 28611094, 31182584]; NSF (BioGRID) [PMID 26687479]; NUP35 (BioGRID) [PMID 32344865]; NUP43 (BioGRID) [PMID 26912792, 37689310]; NUP50 (BioGRID) [PMID 34079125]; OTX2 (BioGRID) [PMID 26687479]; PARN (BioGRID) [PMID 29395067].
BCOR interacts with PAX2 (IntAct/BioGRID) [PMID 35140242]; PAX6 (IntAct/BioGRID) [PMID 35140242]; PAX7 (IntAct/BioGRID) [PMID 35140242]; PAX8 (IntAct/BioGRID) [PMID 35140242]; PAX9 (IntAct/BioGRID) [PMID 35140242]; PCGF1 (IntAct/DIP/BioGRID) [PMID 16943429, 22325352, 23523425, 24981860, 26496610, 26687479 and 6 more]; PCGF2 (BioGRID) [PMID 24981860, 26687479]; PCGF3 (IntAct/DIP/BioGRID) [PMID 23523425, 24981860, 25416956, 27705803]; PCGF5 (IntAct/BioGRID) [PMID 24981860, 25416956, 27705803]; PCGF6 (BioGRID) [PMID 24981860]; PCMT1 (BioGRID) [PMID 26687479]; PHAX (BioGRID) [PMID 35271311]; PHC1 (BioGRID) [PMID 24981860]; PHC2 (BioGRID) [PMID 24981860]; PHC3 (BioGRID) [PMID 24981860]; PHF21A (BioGRID) [PMID 34709266]; PHIP (BioGRID) [PMID 31753913]; PIP (BioGRID) [PMID 33961781]; PML (BioGRID) [PMID 34795231]; PPP4R1L (BioGRID) [PMID 33961781]; PQBP1 (BioGRID) [PMID 26687479]; PRCP (BioGRID) [PMID 26687479]; PRDM1 (IntAct/BioGRID) [PMID 35140242]; PRKN (BioGRID) [PMID 35509820]; PRR20A (BioGRID) [PMID 28514442].
BCOR interacts with PRR20B (BioGRID) [PMID 28514442]; PRR20C (BioGRID) [PMID 28514442]; PRR20D (BioGRID) [PMID 28514442]; PRR20E (IntAct/BioGRID) [PMID 28514442]; PRRC2B (BioGRID) [PMID 29395067, 33722704]; PTPN1 (IntAct/BioGRID) [PMID 26496610]; QPRT (IntAct/BioGRID) [PMID 26186194, 28514442, 33961781]; QSER1 (IntAct/BioGRID) [PMID 27505670]; RADX (BioGRID) [PMID 33722704]; RBBP4 (IntAct/BioGRID) [PMID 27505670]; RBFOX2 (IntAct/BioGRID) [PMID 27505670]; RCOR1 (BioGRID) [PMID 33722704, 34709266]; RECQL4 (BioGRID) [PMID 29229926]; RICTOR (BioGRID) [PMID 35973513]; RING1 (IntAct/BioGRID) [PMID 16943429, 24981860, 26496610, 26687479, 27505670, 27705803 and 1 more]; RNASEH2B (IntAct/BioGRID) [PMID 26496610]; RNF2 (IntAct/BioGRID) [PMID 16943429, 22325352, 24457600, 24981860, 26496610, 26687479 and 3 more]; RPS6KA2 (BioGRID) [PMID 31678930]; RYBP (IntAct/BioGRID) [PMID 16943429, 22325352, 24981860, 26186194, 26687479, 27505670 and 4 more]; S100P (BioGRID) [PMID 33961781]; SALL1 (BioGRID) [PMID 26687479]; SATB2 (BioGRID) [PMID 26687479]; SCAF11 (BioGRID) [PMID 26687479]; SCMH1 (BioGRID) [PMID 24981860]; SEC16A (BioGRID) [PMID 33722704].
BCOR interacts with SENP2 (BioGRID) [PMID 26687479]; SGF29 (BioGRID) [PMID 26687479]; SHARPIN (BioGRID) [PMID 33961781]; SIRT6 (IntAct/BioGRID) [PMID 28514442]; SKP1 (IntAct/BioGRID) [PMID 16943429, 24981860, 26687479, 27505670, 27705803, 33961781]; SMC4 (BioGRID) [PMID 26687479]; SMC5 (IntAct) [PMID 36373674]; SMG7 (BioGRID) [PMID 29395067]; SNAPC4 (BioGRID) [PMID 33961781]; SNRNP40 (BioGRID) [PMID 37689310]; SOX15 (IntAct/BioGRID) [PMID 35140242]; SOX17 (IntAct/BioGRID) [PMID 35140242]; SOX2 (IntAct/BioGRID) [PMID 28794006, 35140242]; SOX5 (IntAct/BioGRID) [PMID 35140242]; SOX6 (IntAct/BioGRID) [PMID 35140242]; SOX7 (IntAct) [PMID 35016035]; SP1 (BioGRID/HPRD) [PMID 15878880]; SP100 (BioGRID) [PMID 31753913]; SP7 (IntAct/BioGRID) [PMID 35140242]; SUGP1 (BioGRID) [PMID 33722704]; SUGP2 (IntAct/BioGRID) [PMID 27505670]; TBR1 (IntAct/BioGRID) [PMID 35140242]; TBXT (IntAct/BioGRID) [PMID 35140242]; TCF3 (IntAct/BioGRID) [PMID 26496610]; TCP1 (BioGRID) [PMID 26687479].
BCOR interacts with TEAD1 (IntAct/BioGRID) [PMID 35140242]; TECR (BioGRID) [PMID 33722704]; TERF2IP (BioGRID) [PMID 34079125]; TIA1 (BioGRID) [PMID 26687479]; TIPARP (BioGRID) [PMID 35439318]; TKT (BioGRID) [PMID 26687479]; TLE3 (BioGRID) [PMID 33722704, 37689310]; TLX1 (IntAct/BioGRID) [PMID 35140242]; TLX2 (IntAct/BioGRID) [PMID 35140242]; TLX3 (IntAct/BioGRID) [PMID 35140242]; TMTC1 (BioGRID) [PMID 26687479]; TNIP2 (BioGRID) [PMID 27609421]; TP53 (BioGRID) [PMID 34795231]; TRIM25 (BioGRID) [PMID 29117863]; TRIM27 (IntAct/BioGRID) [PMID 26496610]; TRIM37 (BioGRID) [PMID 32908313]; TRIM66 (BioGRID) [PMID 31753913]; TRPM1 (BioGRID) [PMID 26687479]; TUBA1A (BioGRID) [PMID 33468080]; UBAP2L (IntAct/BioGRID) [PMID 27505670]; UBTD1 (BioGRID) [PMID 24211586]; USP42 (BioGRID) [PMID 26687479]; USP7 (IntAct/BioGRID/HPRD) [PMID 16713569, 26496610, 26687479, 33722704, 35271311, 36243803]; VIRMA (BioGRID) [PMID 29507755]; VSX1 (IntAct/BioGRID) [PMID 35140242].
BCOR interacts with YAF2 (IntAct/BioGRID) [PMID 22325352, 24981860, 26496610, 26687479, 27505670, 27705803 and 2 more]; ZBTB5 (BioGRID) [PMID 19491398]; ZBTB7A (BioGRID) [PMID 18801742, 23658227]; ZC3H18 (IntAct/BioGRID) [PMID 27505670]; ZFR (IntAct/BioGRID) [PMID 27505670]; ZNF148 (IntAct/BioGRID) [PMID 27505670]; ZNF281 (IntAct/BioGRID) [PMID 27505670]; ZNF326 (IntAct/BioGRID) [PMID 27505670]; ZNF512 (IntAct/BioGRID) [PMID 27505670]; ZNF608 (BioGRID) [PMID 33722704]; ZNF609 (BioGRID) [PMID 33722704].
BCOR is in a complex with HSPA8 (CORUM) [PMID 16943429]; KDM2B (IntAct/CORUM) [PMID 14681455, 16943429, 22325352, 27568929, 33202645, 34680880]; PCGF1 (IntAct/CORUM) [PMID 14681455, 16943429, 22325352, 27568929, 33202645, 34680880]; RING1 (IntAct/CORUM) [PMID 14681455, 16943429, 22325352, 27568929, 33202645, 34680880]; RNF2 (IntAct/CORUM) [PMID 14681455, 16943429, 22325352, 27568929, 33202645, 34680880]; RYBP (IntAct/CORUM) [PMID 14681455, 16943429, 22325352, 27568929, 33202645, 34680880]; SKP1 (IntAct/CORUM) [PMID 14681455, 16943429, 22325352, 27568929, 33202645, 34680880]; YAF2 (IntAct) [PMID 14681455, 22325352, 27568929, 33202645, 34680880].